GO term: cellular response to bile acid
Species: Canis lupus familiaris
Database: Gene Ontology annotations
Description: Any process that results in a change in state or activity of a cell (in terms of movement, secretion, enzyme production, gene expression, etc.) as a result of a bile acid stimulus.
Identifier: GO:1903413
Parent terms: is a cellular response to lipid; is a cellular response to oxygen-containing compound; is a response to bile acid
Aspect: biological process
Evidence codes: IEA electronic annotation

Genes annotated directly: involved in, IEA (4):
- ABCB4 (ATP binding cassette subfamily B member 4)
- DGKQ (diacylglycerol kinase theta)
- GPBAR1 (G protein-coupled bile acid receptor 1)
- NR1H4 (nuclear receptor subfamily 1 group H member 4)
